Organism: Rattus norvegicus
Source: miEAA, GO Annotations indirect mature

microRNAs (3):
rno-miR-144-3p, rno-miR-344b-1-3p, rno-miR-542-3p

microRNA set: Toll-like receptor binding (GO:0035325)
